PMC4478584-elife06907s002.xlsx-LUAD EGFR-Unnamed 8 EGFR
Homo sapiens, Enrichr library Rummagene kinases

Study: PMC4478584
Set type: gene sets mined from supplementary tables of open-access papers
Resource: https://rummagene.com/

Genes (27):
PCDHGC5, KRAS, ZEB1, RYR2, KCNJ3, STK11, EPHA5, OR2L3, ACAN, COL3A1, OR2L8, LRP1B, PCDHAC2, RYR1, ADGRB3, GRIN3A, MUC16, THSD7B, DST, NF1, KEAP1, ZFHX4, OR2L2, RP1L1, OR2L5,
NAV3, USH2A
